Transcription factor: ZNF527 (zinc finger protein 527)
Species: Homo sapiens
Database: ChEA3 tissue library, brain
Content: genes co-expressed with the factor in samples of this tissue

Co-expressed genes (300):
OR2A13P, IKZF3, PDE6A, RP11-307A17.2, TCF23, AMPD1, ZC3H11D, C5AR2, HTRA4, KIR3DX1, GALR1, KLRD1, SLFN12L, TCEAL4P1, PARP15, HTN1, NIBAN3, CYSLTR1, OR7E16P, OLA1P3, DELEC1, PGBD4, TOGARAM2, KCNE4, HCAR1,
ZBTB8B, LDHAL6CP, RP11-295P22.4, RP11-359I18.1, FABP12, TMEM212, C4BPB, RP11-10O17.1, POTEC, SAG, KCNK6, RP11-317G22.2, FCRL5, AKR1B15, ALPK1, AMD1P4, GADL1, NXNL2, RDH16, CTC-281F24.3, C4orf36, REXO1L1P, ACSM2A, F2RL3, CCDC122,
RP11-749H20.3, LINC02898, ARHGAP15, NECTIN4, GGT6, KRT18P18, SLC5A1, LCLAT1, RP11-460G11.2, RP5-1000K24.2, STMN1P2, AC073869.2, TMEM236, CA5A, RP11-153M7.3, ZNF969P, KYNU, RP11-386I23.1, CCDC169, CFAP69, HERC2P8, HELB, TRAPPC3L, HERC2P5, MEIOC,
CTCFL, ZNF66, KCNA7, ANKRD10, HNRNPA1P54, TNFRSF9, SLC35A3, RP11-169L17.3, MCOLN3, RP11-286N22.8, VNN3P, GSTO2, TCAF2, RP11-455G16.1, PTGIR, CYB5R5, CCDC125, SPN, TIGD1, LRRC74B, SACK1F, GSDMA, ZNF471, UGT1A1, ZNF506,
ASB3, ZNF670-ZNF695, OPHN1, GLB1L3, ADGRF1, ANKLE1, HSD17B2, INTU, MARCKSL1P2, TTC6, ABC9-43961700F1.1, IYD, TPH2, TRA2A, AICDA, RP11-646I6.3, SH2D3A, ATP10B, SCIN, SLC25A45, FCN1, AC016712.1, TSPAN10, CNKSR3, ZNF793,
RP11-605P22.1, MRPL42, GCSAML, SCART1, RP5-930J4.5, RP11-568K15.1, RP11-748L13.7, POU5F2, CASP10, NANOG, TECRL, EFCAB3, PCDHA4, IL12RB1, PTBP2, CCDC200, TMEM154, CA5B, GCNT3, TAF8, OTUD6A, MPV17L, DENND2C, TMED10P2, AP002962.1,
AC008072.1, CTD-2206N4.4, CCL28, AL365202.1, MYCBPAP, MTO1, TRIM72, SPATA6L, ZNF665, HTN3, EYS, NCMAP, ZNF233, RNF125, CDKL1, PLA2G4D, ADH4, MR1, SERPINA10, MYLK3, OCLN, TMEM182, ZNF716, CLN3, MORN3,
SLC9A4, FBXO48, DUOX2, SIGLEC10, TTC39C, TRIM73, CASP14, MORC4, CTD-2554C21.2, FFAR2, KRT18P59, C6orf132, XXBAC-BPG541D20.6, UGT2A1, L2HGDH, XXBAC-BCX360G3.2, XXBAC-BPG554J19.2, TLCD2, ZNF738, KLRK1, PRRG4, ORC4, PATE4, GTSF1, RPS6KA5,
KIAA2012, CYP1A2, WDPCP, GABPB2, LY9, INO80C, SLC47A1, FOXL2NB, RP11-484L7.2, OPA3, OR4A14P, ZNF774, DNAJB7, SHISAL2A, SPTLC3, PKD1L2, POU5F1B, KLHL33, ATP8B3, STRN3, GFI1B, TOR1AIP2, RP11-124L9.2, OPRM1, ACOT11,
POU2F3, MAB21L3, KLHL6, CRACR2A, ARID1B, DSG3, SLC30A2, MLLT3, MTPAP, SPIB, ABCA17P, ODF2L, WTIP, AC073065.3, ASTN2, RP11-641C17.3, SEC14L6, FYB2, FCAR, ZNF585B, LDHC, METTL21EP, CLN5, ACSM2B, TPRXL,
CRX, FMO5, CLEC4E, ZNF383, NPFFR1, ZNF891, FAM110D, SFT2D2, NUDT19, FRK, EPPIN, PCDHB1, RP4-635E18.9, IZUMO2, AACSP1, MDM4, UGGT2, ACTR3C, TEX35, SULT1C5P, G6PC1, CNOT9, NUGGC, RP11-124L9.1, KLF8,
WHAMMP3, CABP4, SLC34A2, GTF2IP7, FAM241A, SOX11, GSG1, MOGAT3, MDS2, LILRA2, ZNF562, SLC22A25, SNX29P2, NLRP11, PIGR, RANBP17, ZNF333, OR7D2, ABCC9, CEP43, CA6, NHSL1, TYW5, MRLN, TMEM105
